Organism: Homo sapiens
Source: Enrichr library Rummagene transcription factors
Set type: gene sets mined from supplementary tables of open-access papers
Resource: https://rummagene.com/

Genes (94):
- ADAR (adenosine deaminase RNA specific)
- AGRN (agrin)
- ANKFY1 (ankyrin repeat and FYVE domain containing 1)
- APOL1 (apolipoprotein L1)
- APOL2 (apolipoprotein L2)
- BATF2 (basic leucine zipper ATF-like transcription factor 2)
- CHMP5 (charged multivesicular body protein 5)
- CMPK2 (cytidine/uridine monophosphate kinase 2)
- CMTR1 (cap methyltransferase 1)
- DDX60 (DExD/H-box helicase 60)
- DHX58 (DExH-box helicase 58)
- DISC1 (DISC1 scaffold protein)
- DOCK4 (dedicator of cytokinesis 4)
- DTX3L (deltex E3 ubiquitin ligase 3L)
- EIF2AK2 (eukaryotic translation initiation factor 2 alpha kinase 2)
- EPSTI1 (epithelial stromal interaction 1)
- EXOC3L1 (exocyst complex component 3 like 1)
- FANCA (FA complementation group A)
- FRMD3 (FERM domain containing 3)
- GBP1 (guanylate binding protein 1)
- GBP2 (guanylate binding protein 2)
- GBP3 (guanylate binding protein 3)
- GRAMD1B (GRAM domain containing 1B)
- GTPBP2 (GTP binding protein 2)
- HERC6 (HECT and RLD domain containing E3 ubiquitin protein ligase family member 6)
- IFI35 (interferon induced protein 35)
- IFI44 (interferon induced protein 44)
- IFI44L (interferon induced protein 44 like)
- IFIH1 (interferon induced with helicase C domain 1)
- IFIT1 (interferon induced protein with tetratricopeptide repeats 1)
- IFIT1B (interferon induced protein with tetratricopeptide repeats 1B)
- IFIT2 (interferon induced protein with tetratricopeptide repeats 2)
- IFIT3 (interferon induced protein with tetratricopeptide repeats 3)
- IRF7 (interferon regulatory factor 7)
- KIAA0319L (KIAA0319 like)
- KPNB1 (karyopherin subunit beta 1)
- KPTN (kaptin, actin binding protein)
- MIA3 (MIA SH3 domain ER export factor 3)
- MNDA (myeloid cell nuclear differentiation antigen)
- MOV10 (Mov10 RNA helicase)
- MX1 (MX dynamin like GTPase 1)
- MX2 (MX dynamin like GTPase 2)
- NAPA (NSF attachment protein alpha)
- NT5C3A (5'-nucleotidase, cytosolic IIIA)
- NTNG2 (netrin G2)
- NUB1 (negative regulator of ubiquitin like proteins 1)
- OAS1 (2'-5'-oligoadenylate synthetase 1)
- OAS2 (2'-5'-oligoadenylate synthetase 2)
- OAS3 (2'-5'-oligoadenylate synthetase 3)
- OASL (2'-5'-oligoadenylate synthetase like)
- PARP10 (poly(ADP-ribose) polymerase family member 10)
- PARP12 (poly(ADP-ribose) polymerase family member 12)
- PARP14 (poly(ADP-ribose) polymerase family member 14)
- PARP9 (poly(ADP-ribose) polymerase family member 9)
- PCGF5 (polycomb group ring finger 5)
- PHF11 (PHD finger protein 11)
- PLSCR1 (phospholipid scramblase 1)
- PML (PML nuclear body scaffold)
- PNPT1 (polyribonucleotide nucleotidyltransferase 1)
- PYHIN1 (pyrin and HIN domain family member 1)
- RBCK1 (RANBP2-type and C3HC4-type zinc finger containing 1)
- RIGI (RNA sensor RIG-I)
- RNF213 (ring finger protein 213)
- RSAD2 (radical S-adenosyl methionine domain containing 2)
- RUBCN (rubicon autophagy regulator)
- SAMD9L (sterile alpha motif domain containing 9 like)
- SERPING1 (serpin family G member 1)
- SHFL (shiftless antiviral inhibitor of ribosomal frameshifting)
- SP100 (SP100 nuclear body protein)
- SP110 (SP110 nuclear body protein)
- SPATS2L (spermatogenesis associated serine rich 2 like)
- SRGAP2 (SLIT-ROBO Rho GTPase activating protein 2)
- STAT1 (signal transducer and activator of transcription 1)
- STAT2 (signal transducer and activator of transcription 2)
- TAP2 (transporter 2, ATP binding cassette subfamily B member)
- TDRD7 (tudor domain containing 7)
- TMEM123 (transmembrane protein 123)
- TNFSF10 (TNF superfamily member 10)
- TNFSF13B (TNF superfamily member 13b)
- TNK2 (tyrosine kinase non receptor 2)
- TOR1B (torsin family 1 member B)
- TRAFD1 (TRAF-type zinc finger domain containing 1)
- TREX1 (three prime repair exonuclease 1)
- TRIM38 (tripartite motif containing 38)
- UBE2L6 (ubiquitin conjugating enzyme E2 L6)
- UNC93B1 (unc-93B1 regulator of TLR signaling)
- USP18 (ubiquitin specific peptidase 18)
- USP25 (ubiquitin specific peptidase 25)
- USP41P (ubiquitin specific peptidase 41, pseudogene)
- XAF1 (XIAP associated factor 1)
- XRN1 (5'-3' exoribonuclease 1)
- ZBP1 (Z-DNA binding protein 1)
- ZCCHC2 (zinc finger CCHC-type containing 2)
- ZNFX1 (zinc finger NFX1-type containing 1)

Gene set: PMC4580625-pone.0138726.s006.xlsx-Immune Molecular modules-STAT2 Mod STAT2
Study: PMC4580625
